GO term: karyogamy involved in conjugation with cellular fusion
Species: Aspergillus nidulans FGSC A4
Database: Gene Ontology annotations
Description: During sexual reproduction, the creation of a single nucleus from multiple nuclei as a result of fusing the lipid bilayers that surround each nuclei. This occurs after cytogamy.
Identifier: GO:0000742
Parent terms: is a karyogamy; part of conjugation with cellular fusion
Aspect: biological process
Evidence codes: IBA biological aspect of ancestor; IEA electronic annotation

Genes annotated directly (3):
- klpA: involved in, IEA
- ANIA_01771 (putative nuclear membrane fusion protein Kar5): involved in, IBA; IEA
- ANIA_03424 (oxysterol-binding protein related protein OSH3): involved in, IEA
